(2S,4S)-ketoconazole
Homo sapiens, Probes & Drugs

Targets (9):
- CYP11A1 (cytochrome P450 family 11 subfamily A member 1): inhibitor; biochemical pActivity 5.9
- CYP11B1 (cytochrome P450 family 11 subfamily B member 1): inhibitor; biochemical pActivity 6.9
- CYP19A1 (cytochrome P450 family 19 subfamily A member 1): inhibitor; biochemical pActivity 5.4
- CYP21A2 (cytochrome P450 family 21 subfamily A member 2): biochemical pActivity 5.35
- CYP2A2: biochemical pActivity 5.97
- CYP2C11: biochemical pActivity 4.46
- CYP3A4 (cytochrome P450 family 3 subfamily A member 4): biochemical pActivity 6.24
- CYP51A1 (cytochrome P450 family 51 subfamily A member 1): biochemical pActivity 5.8
- CYP7A1 (cytochrome P450 family 7 subfamily A member 1): inhibitor; biochemical pActivity 9.7
